# peroxisome signal sequence receptor activity

Organism: Arabidopsis thaliana
Source: Gene Ontology annotations
Aspect: molecular function
Evidence codes: IEA electronic annotation

Binding to a peroxisomal targeting sequence, a short stretch of amino acids found in a protein that acts as a signal to localize the protein to the peroxisome.

Genes annotated directly (1):
- PEX7 (peroxin 7): enables, IEA

Identifier: GO:0000268
Synonyms: PTS receptor
Parent terms: is a signal sequence receptor activity
